# lateral medullary syndrome

Organism: Homo sapiens
Source: Harmonizome dataset DISEASES Text-mining Gene-Disease Association Evidence Scores
Set type: disease
Association: gene-disease associations from automated text-mining of biomedical literature
Measurement: association by text-mining

Genes (9):
FGB, CANX, PNMA2, CDSN, CD22, LEP, PRTN3, PROS1, CD19
